TRDMT1
Homo sapiens, miEAA, miRTarBase mature

microRNAs (4):
- hsa-miR-1227-3p
- hsa-miR-5692a
- hsa-miR-595
- hsa-miR-648
